Organism: Mus musculus
Source: miEAA, GO Annotations indirect mature

microRNAs (67):
mmu-let-7b-5p, mmu-miR-1187, mmu-miR-122-5p, mmu-miR-125a-5p, mmu-miR-125b-5p, mmu-miR-136-5p, mmu-miR-143-3p, mmu-miR-17-5p, mmu-miR-181a-5p, mmu-miR-1896, mmu-miR-1931, mmu-miR-1942, mmu-miR-19a-3p, mmu-miR-19b-3p, mmu-miR-20a-5p, mmu-miR-21a-3p, mmu-miR-223-3p, mmu-miR-297a-5p, mmu-miR-297b-5p, mmu-miR-297c-5p, mmu-miR-3064-5p, mmu-miR-3085-3p, mmu-miR-3087-3p, mmu-miR-30e-5p, mmu-miR-3113-5p,
mmu-miR-329-3p, mmu-miR-338-3p, mmu-miR-343, mmu-miR-344d-3p, mmu-miR-344e-3p, mmu-miR-3470b, mmu-miR-3473c, mmu-miR-351-5p, mmu-miR-362-3p, mmu-miR-369-3p, mmu-miR-374b-5p, mmu-miR-410-3p, mmu-miR-425-5p, mmu-miR-466a-5p, mmu-miR-466b-5p, mmu-miR-466c-5p, mmu-miR-466d-5p, mmu-miR-466e-5p, mmu-miR-466f-3p, mmu-miR-466h-5p, mmu-miR-466i-3p, mmu-miR-466i-5p, mmu-miR-466j, mmu-miR-466k, mmu-miR-466l-5p,
mmu-miR-466m-5p, mmu-miR-466n-5p, mmu-miR-466o-5p, mmu-miR-466p-5p, mmu-miR-466q, mmu-miR-467f, mmu-miR-489-3p, mmu-miR-511-3p, mmu-miR-667-3p, mmu-miR-669c-3p, mmu-miR-669m-5p, mmu-miR-672-5p, mmu-miR-679-3p, mmu-miR-6908-3p, mmu-miR-7a-1-3p, mmu-miR-7a-2-3p, mmu-miR-875-3p

microRNA set: ferrous iron binding (GO:0008198)
